Organism: Arabidopsis thaliana
Source: Gene Ontology annotations
Aspect: molecular function
Evidence codes: IBA biological aspect of ancestor; IDA direct assay

Genes annotated directly (1):
- AT5G66650: enables, IDA PMID:31182842; IBA

Genes annotated directly: enables, IBA (5):
AT2G23790, AT1G57610, AT1G09575, AT4G36820, AT5G42610

Further genes annotated to more specific terms (1):
SWEET17

GO term: uniporter activity
Catalysis of the transport of a single molecular species across a membrane; transport is independent of the movement of any other molecular species.
Identifier: GO:0015292
Synonyms: facilitated diffusion carrier; single-species transporter activity
Parent terms: is a secondary active transmembrane transporter activity
Child terms with annotated genes: hexose uniporter activity (1)
